Organism: Homo sapiens
Source: miEAA, NPInter precursor

microRNAs (1):
- hsa-mir-222

microRNA set: DNAAF1
